microRNA set: regulation of gene expression by genetic imprinting
Species: Homo sapiens
Database: miEAA, miRPathDB GO Biological process mature

microRNAs (4):
- hsa-miR-200b-3p
- hsa-miR-200c-3p
- hsa-miR-212-3p
- hsa-miR-3162-3p
